Guillouet-Gordon syndrome
Homo sapiens, Rat Genome Database disease ontology annotations

A syndrome characterized by intellectual disability, speech delay, and/or motor delay of variable severity associated with variable combinations of craniofacial defects, anomalies of the extremities, and heart defects that has material basis in homozygous or compound heterozygous mutation in the MED16 gene on chromosome 19p13.

Identifier: DOID:0070794
Synonyms: GGNS
Parent terms: is a autosomal recessive disease; is a intellectual disability; is a syndrome; is a Language Development Disorders; is a Motor Disorders
Evidence codes: IAGP association of genotype and phenotype

Genes annotated directly (1):
- MED16 (mediator complex subunit 16): IAGP from ClinVar; IAGP from OMIM; IAGP from ClinVar PMID:25741868; 1 more
